Disease: Neutropenia, Severe Congenital, Autosomal Dominant 1
Species: Homo sapiens
Database: DisGeNET, curated associations
UMLS: C1859966
Class: Disease or Syndrome

Associated genes (4):
- ELANE (elastase, neutrophil expressed): score 0.70; CTD, GENOMICS_ENGLAND, ORPHANET, UNIPROT; 14 papers
- TCIRG1 (T cell immune regulator 1, ATPase H+ transporting V0 subunit a3): score 0.40; ORPHANET; 1 papers
- GFI1 (growth factor independent 1 transcriptional repressor): score 0.30; ORPHANET; 1 papers
- SRP54 (signal recognition particle 54): score 0.30; ORPHANET; 1 papers
